Disease: optic nerve glioma
Species: Xenopus tropicalis
Database: Alliance of Genome Resources disease annotations
Description: Glial cell derived tumors arising from the optic nerve, usually presenting in childhood.
Identifier: DOID:4992
Synonyms: glioma of the optic nerve; Optic Glioma; optic gliomas; optic nerve gliomas
Parent terms: is a brain glioma; is a optic nerve neoplasm
Evidence codes: IEA electronic annotation

Associated genes (1):
- nf1 (neurofibromin 1): implicated via orthology, IEA based on NF1 (Hsa)
